GO term: transforming growth factor beta receptor activity, type II
Species: Macaca mulatta
Database: Gene Ontology annotations
Description: Combining with transforming growth factor beta to initiate a change in cell activity; upon ligand binding, binds to and catalyzes the phosphorylation of a type I TGF-beta receptor.
Identifier: GO:0005026
Synonyms: type II TGF-beta receptor activity; type II TGFbeta receptor activity; type II transforming growth factor beta receptor activity
Parent terms: is a transforming growth factor beta receptor activity
Aspect: molecular function
Evidence codes: IEA electronic annotation

Genes annotated directly (2):
- AMHR2 (anti-Mullerian hormone receptor type 2): enables, IEA
- TGFBR2 (transforming growth factor beta receptor 2): enables, IEA
